GO term: negative regulation of aortic smooth muscle cell differentiation
Species: Rattus norvegicus
Database: Gene Ontology annotations
Description: Any process that stops, prevents or reduces the frequency, rate or extent of aortic smooth muscle cell differentiation.
Identifier: GO:1904830
Synonyms: down regulation of aortic smooth muscle cell differentiation; down-regulation of aortic smooth muscle cell differentiation; downregulation of aortic smooth muscle cell differentiation
Parent terms: is a regulation of aortic smooth muscle cell differentiation; is a negative regulation of vascular associated smooth muscle cell differentiation
Regulates: negatively regulates aortic smooth muscle cell differentiation
Aspect: biological process
Evidence codes: ISO sequence orthology

Genes annotated directly (1):
- Mir21 (microRNA 21): involved in, ISO
